Organism: Sus scrofa
Source: Gene Ontology annotations
Aspect: molecular function
Evidence codes: IEA electronic annotation; ISS sequence or structural similarity

Genes annotated directly (4):
- RBM14 (RNA binding motif protein 14): enables, IEA
- RBM20 (RNA binding motif protein 20): enables, IEA; ISS
- SF3B4: enables, IEA
- SF3B5: enables, IEA

GO term: splicing factor binding
Binding to a protein involved in the process of removing sections of the primary RNA transcript to form the mature form of the RNA.
Identifier: GO:1990935
Parent terms: is a protein binding
